# acetylcholine transport

Organism: Mus musculus
Source: Gene Ontology annotations
Aspect: biological process
Evidence codes: IEA electronic annotation; ISO sequence orthology; ISS sequence or structural similarity

The directed movement of acetylcholine into, out of or within a cell, or between cells, by means of some agent such as a transporter or pore. Acetylcholine is an acetic acid ester of the organic base choline and functions as a neurotransmitter, released at the synapses of parasympathetic nerves and at neuromuscular junctions.

Genes annotated directly (4):
- Slc22a2 (solute carrier family 22 (organic cation transporter), member 2): involved in, ISS; ISO; IEA
- Slc22a1 (solute carrier family 22 (organic cation transporter), member 1): involved in, ISS; ISO; IEA
- Slc18a3 (solute carrier family 18 (vesicular monoamine), member 3): involved in, ISO
- Arl2 (ADP-ribosylation factor-like 2): involved in, ISO

Further genes annotated to more specific terms (2):
- Slc22a4 (solute carrier family 22 (organic cation transporter), member 4)
- Slc44a4 (solute carrier family 44, member 4)

Identifier: GO:0015870
Parent terms: is a nitrogen compound transport; is a acetate ester transport
Child terms with annotated genes: acetylcholine uptake (2); acetylcholine secretion (1)
